Organism: Homo sapiens
Source: GTRD 20.06 (part 6 of 13)
Method: at least one ChIP-seq meta-cluster of the factor in the promoter, -1000 to +100 bp from the transcription start site

Bound genes, continued:
ENSG00000251112 ENSG00000251131 ENSG00000251151 ENSG00000251161 ENSG00000251162 ENSG00000251196 ENSG00000251203 ENSG00000251204 ENSG00000251209 ENSG00000251249 ENSG00000251250 ENSG00000251253 ENSG00000251254 ENSG00000251261 ENSG00000251273 ENSG00000251276 ENSG00000251279 ENSG00000251284 ENSG00000251288 ENSG00000251298 ENSG00000251301 ENSG00000251322 ENSG00000251326 ENSG00000251334 ENSG00000251342
ENSG00000251345 ENSG00000251348 ENSG00000251356 ENSG00000251357 ENSG00000251363 ENSG00000251373 ENSG00000251391 ENSG00000251396 ENSG00000251405 ENSG00000251411 ENSG00000251435 ENSG00000251436 ENSG00000251437 ENSG00000251445 ENSG00000251447 ENSG00000251450 ENSG00000251455 ENSG00000251461 ENSG00000251463 ENSG00000251467 ENSG00000251482 ENSG00000251483 ENSG00000251484 ENSG00000251495 ENSG00000251504
ENSG00000251508 ENSG00000251518 ENSG00000251521 ENSG00000251526 ENSG00000251529 ENSG00000251535 ENSG00000251537 ENSG00000251539 ENSG00000251550 ENSG00000251583 ENSG00000251591 ENSG00000251593 ENSG00000251604 ENSG00000251608 ENSG00000251648 ENSG00000251661 ENSG00000251666 ENSG00000251670 ENSG00000251680 ENSG00000251735 ENSG00000251838 ENSG00000251844 ENSG00000251954 ENSG00000252011 ENSG00000252096
ENSG00000252139 ENSG00000252190 ENSG00000252200 ENSG00000252211 ENSG00000252238 ENSG00000252291 ENSG00000252337 ENSG00000252408 ENSG00000252410 ENSG00000252461 ENSG00000252473 ENSG00000252580 ENSG00000252690 ENSG00000252787 ENSG00000252804 ENSG00000252824 ENSG00000252839 ENSG00000252850 ENSG00000252870 ENSG00000253047 ENSG00000253067 ENSG00000253100 ENSG00000253102 ENSG00000253111 ENSG00000253120
ENSG00000253125 ENSG00000253126 ENSG00000253133 ENSG00000253135 ENSG00000253144 ENSG00000253172 ENSG00000253173 ENSG00000253180 ENSG00000253181 ENSG00000253182 ENSG00000253186 ENSG00000253196 ENSG00000253204 ENSG00000253213 ENSG00000253216 ENSG00000253217 ENSG00000253218 ENSG00000253224 ENSG00000253227 ENSG00000253234 ENSG00000253242 ENSG00000253244 ENSG00000253258 ENSG00000253261 ENSG00000253266
ENSG00000253269 ENSG00000253273 ENSG00000253290 ENSG00000253299 ENSG00000253318 ENSG00000253319 ENSG00000253320 ENSG00000253329 ENSG00000253330 ENSG00000253335 ENSG00000253338 ENSG00000253348 ENSG00000253364 ENSG00000253379 ENSG00000253383 ENSG00000253385 ENSG00000253390 ENSG00000253394 ENSG00000253395 ENSG00000253401 ENSG00000253410 ENSG00000253413 ENSG00000253415 ENSG00000253422 ENSG00000253429
ENSG00000253434 ENSG00000253445 ENSG00000253455 ENSG00000253460 ENSG00000253477 ENSG00000253483 ENSG00000253512 ENSG00000253528 ENSG00000253535 ENSG00000253536 ENSG00000253541 ENSG00000253543 ENSG00000253546 ENSG00000253549 ENSG00000253552 ENSG00000253553 ENSG00000253555 ENSG00000253563 ENSG00000253567 ENSG00000253569 ENSG00000253582 ENSG00000253603 ENSG00000253606 ENSG00000253615 ENSG00000253618
ENSG00000253623 ENSG00000253631 ENSG00000253633 ENSG00000253653 ENSG00000253666 ENSG00000253669 ENSG00000253676 ENSG00000253677 ENSG00000253683 ENSG00000253688 ENSG00000253691 ENSG00000253695 ENSG00000253698 ENSG00000253702 ENSG00000253711 ENSG00000253712 ENSG00000253720 ENSG00000253760 ENSG00000253779 ENSG00000253784 ENSG00000253785 ENSG00000253794 ENSG00000253798 ENSG00000253799 ENSG00000253810
ENSG00000253817 ENSG00000253819 ENSG00000253820 ENSG00000253823 ENSG00000253840 ENSG00000253841 ENSG00000253845 ENSG00000253852 ENSG00000253858 ENSG00000253865 ENSG00000253879 ENSG00000253882 ENSG00000253884 ENSG00000253887 ENSG00000253889 ENSG00000253894 ENSG00000253906 ENSG00000253908 ENSG00000253912 ENSG00000253917 ENSG00000253919 ENSG00000253920 ENSG00000253921 ENSG00000253923 ENSG00000253924
ENSG00000253930 ENSG00000253945 ENSG00000253954 ENSG00000253959 ENSG00000253961 ENSG00000253963 ENSG00000253966 ENSG00000253980 ENSG00000253981 ENSG00000253993 ENSG00000254002 ENSG00000254010 ENSG00000254013 ENSG00000254014 ENSG00000254027 ENSG00000254042 ENSG00000254054 ENSG00000254064 ENSG00000254065 ENSG00000254067 ENSG00000254079 ENSG00000254091 ENSG00000254097 ENSG00000254105 ENSG00000254106
ENSG00000254111 ENSG00000254114 ENSG00000254119 ENSG00000254131 ENSG00000254140 ENSG00000254151 ENSG00000254170 ENSG00000254178 ENSG00000254182 ENSG00000254192 ENSG00000254197 ENSG00000254199 ENSG00000254215 ENSG00000254223 ENSG00000254225 ENSG00000254240 ENSG00000254244 ENSG00000254246 ENSG00000254255 ENSG00000254265 ENSG00000254271 ENSG00000254273 ENSG00000254275 ENSG00000254279 ENSG00000254283
ENSG00000254286 ENSG00000254287 ENSG00000254305 ENSG00000254308 ENSG00000254309 ENSG00000254310 ENSG00000254314 ENSG00000254333 ENSG00000254342 ENSG00000254344 ENSG00000254348 ENSG00000254363 ENSG00000254367 ENSG00000254380 ENSG00000254388 ENSG00000254396 ENSG00000254406 ENSG00000254417 ENSG00000254427 ENSG00000254428 ENSG00000254441 ENSG00000254454 ENSG00000254455 ENSG00000254456 ENSG00000254479
ENSG00000254481 ENSG00000254483 ENSG00000254489 ENSG00000254496 ENSG00000254498 ENSG00000254500 ENSG00000254502 ENSG00000254509 ENSG00000254517 ENSG00000254518 ENSG00000254522 ENSG00000254536 ENSG00000254537 ENSG00000254547 ENSG00000254552 ENSG00000254553 ENSG00000254554 ENSG00000254555 ENSG00000254562 ENSG00000254583 ENSG00000254590 ENSG00000254591 ENSG00000254596 ENSG00000254601 ENSG00000254607
ENSG00000254610 ENSG00000254616 ENSG00000254621 ENSG00000254633 ENSG00000254635 ENSG00000254644 ENSG00000254670 ENSG00000254673 ENSG00000254678 ENSG00000254680 ENSG00000254687 ENSG00000254692 ENSG00000254699 ENSG00000254706 ENSG00000254725 ENSG00000254727 ENSG00000254732 ENSG00000254733 ENSG00000254755 ENSG00000254762 ENSG00000254771 ENSG00000254779 ENSG00000254780 ENSG00000254791 ENSG00000254798
ENSG00000254799 ENSG00000254812 ENSG00000254829 ENSG00000254842 ENSG00000254843 ENSG00000254854 ENSG00000254855 ENSG00000254860 ENSG00000254871 ENSG00000254879 ENSG00000254884 ENSG00000254887 ENSG00000254892 ENSG00000254893 ENSG00000254929 ENSG00000254935 ENSG00000254941 ENSG00000254949 ENSG00000254952 ENSG00000254953 ENSG00000254966 ENSG00000254973 ENSG00000254979 ENSG00000254988 ENSG00000255001
ENSG00000255018 ENSG00000255045 ENSG00000255050 ENSG00000255052 ENSG00000255054 ENSG00000255073 ENSG00000255085 ENSG00000255088 ENSG00000255093 ENSG00000255104 ENSG00000255109 ENSG00000255110 ENSG00000255111 ENSG00000255115 ENSG00000255121 ENSG00000255136 ENSG00000255138 ENSG00000255139 ENSG00000255144 ENSG00000255145 ENSG00000255146 ENSG00000255147 ENSG00000255149 ENSG00000255155 ENSG00000255159
ENSG00000255166 ENSG00000255182 ENSG00000255198 ENSG00000255221 ENSG00000255226 ENSG00000255232 ENSG00000255234 ENSG00000255236 ENSG00000255239 ENSG00000255254 ENSG00000255257 ENSG00000255267 ENSG00000255270 ENSG00000255280 ENSG00000255286 ENSG00000255292 ENSG00000255293 ENSG00000255300 ENSG00000255311 ENSG00000255313 ENSG00000255326 ENSG00000255327 ENSG00000255329 ENSG00000255330 ENSG00000255339
ENSG00000255347 ENSG00000255354 ENSG00000255369 ENSG00000255377 ENSG00000255396 ENSG00000255397 ENSG00000255400 ENSG00000255401 ENSG00000255427 ENSG00000255432 ENSG00000255439 ENSG00000255441 ENSG00000255443 ENSG00000255465 ENSG00000255469 ENSG00000255471 ENSG00000255507 ENSG00000255508 ENSG00000255513 ENSG00000255515 ENSG00000255517 ENSG00000255518 ENSG00000255519 ENSG00000255533 ENSG00000255541
ENSG00000255546 ENSG00000255551 ENSG00000255552 ENSG00000255563 ENSG00000255568 ENSG00000255575 ENSG00000255585 ENSG00000255595 ENSG00000255606 ENSG00000255641 ENSG00000255663 ENSG00000255666 ENSG00000255669 ENSG00000255679 ENSG00000255704 ENSG00000255714 ENSG00000255723 ENSG00000255726 ENSG00000255730 ENSG00000255734 ENSG00000255760 ENSG00000255776 ENSG00000255780 ENSG00000255790 ENSG00000255807
ENSG00000255819 ENSG00000255823 ENSG00000255835 ENSG00000255864 ENSG00000255872 ENSG00000255885 ENSG00000255900 ENSG00000255909 ENSG00000255910 ENSG00000255916 ENSG00000255919 ENSG00000255921 ENSG00000255933 ENSG00000255947 ENSG00000255949 ENSG00000255958 ENSG00000255965 ENSG00000255966 ENSG00000255968 ENSG00000255992 ENSG00000256007 ENSG00000256028 ENSG00000256030 ENSG00000256035 ENSG00000256044
ENSG00000256073 ENSG00000256077 ENSG00000256081 ENSG00000256083 ENSG00000256100 ENSG00000256128 ENSG00000256148 ENSG00000256151 ENSG00000256155 ENSG00000256157 ENSG00000256159 ENSG00000256164 ENSG00000256171 ENSG00000256176 ENSG00000256196 ENSG00000256206 ENSG00000256221 ENSG00000256237 ENSG00000256248 ENSG00000256262 ENSG00000256263 ENSG00000256271 ENSG00000256276 ENSG00000256292 ENSG00000256293
ENSG00000256343 ENSG00000256351 ENSG00000256356 ENSG00000256371 ENSG00000256377 ENSG00000256385 ENSG00000256407 ENSG00000256424 ENSG00000256448 ENSG00000256450 ENSG00000256464 ENSG00000256465 ENSG00000256482 ENSG00000256494 ENSG00000256500 ENSG00000256514 ENSG00000256518 ENSG00000256540 ENSG00000256552 ENSG00000256566 ENSG00000256581 ENSG00000256591 ENSG00000256594 ENSG00000256615 ENSG00000256627
ENSG00000256630 ENSG00000256632 ENSG00000256633 ENSG00000256646 ENSG00000256667 ENSG00000256672 ENSG00000256681 ENSG00000256704 ENSG00000256708 ENSG00000256717 ENSG00000256721 ENSG00000256725 ENSG00000256742 ENSG00000256748 ENSG00000256774 ENSG00000256779 ENSG00000256804 ENSG00000256810 ENSG00000256825 ENSG00000256826 ENSG00000256827 ENSG00000256843 ENSG00000256852 ENSG00000256861 ENSG00000256879
ENSG00000256898 ENSG00000256906 ENSG00000256917 ENSG00000256925 ENSG00000256937 ENSG00000256948 ENSG00000256950 ENSG00000256951 ENSG00000256963 ENSG00000256966 ENSG00000256969 ENSG00000256975 ENSG00000256982 ENSG00000256984 ENSG00000256986 ENSG00000257052 ENSG00000257060 ENSG00000257065 ENSG00000257087 ENSG00000257113 ENSG00000257114 ENSG00000257126 ENSG00000257129 ENSG00000257135 ENSG00000257137
ENSG00000257155 ENSG00000257157 ENSG00000257169 ENSG00000257179 ENSG00000257191 ENSG00000257193 ENSG00000257199 ENSG00000257221 ENSG00000257228 ENSG00000257230 ENSG00000257252 ENSG00000257275 ENSG00000257287 ENSG00000257288 ENSG00000257296 ENSG00000257303 ENSG00000257319 ENSG00000257323 ENSG00000257327 ENSG00000257336 ENSG00000257341 ENSG00000257343 ENSG00000257355 ENSG00000257360 ENSG00000257379
ENSG00000257384 ENSG00000257389 ENSG00000257390 ENSG00000257402 ENSG00000257404 ENSG00000257405 ENSG00000257415 ENSG00000257433 ENSG00000257476 ENSG00000257477 ENSG00000257488 ENSG00000257489 ENSG00000257503 ENSG00000257512 ENSG00000257514 ENSG00000257520 ENSG00000257531 ENSG00000257539 ENSG00000257545 ENSG00000257570 ENSG00000257576 ENSG00000257582 ENSG00000257599 ENSG00000257604 ENSG00000257622
ENSG00000257643 ENSG00000257649 ENSG00000257657 ENSG00000257658 ENSG00000257666 ENSG00000257668 ENSG00000257681 ENSG00000257718 ENSG00000257720 ENSG00000257723 ENSG00000257767 ENSG00000257773 ENSG00000257777 ENSG00000257800 ENSG00000257808 ENSG00000257818 ENSG00000257820 ENSG00000257823 ENSG00000257830 ENSG00000257839 ENSG00000257847 ENSG00000257848 ENSG00000257878 ENSG00000257883 ENSG00000257894
ENSG00000257896 ENSG00000257920 ENSG00000257921 ENSG00000257935 ENSG00000257951 ENSG00000257953 ENSG00000257954 ENSG00000257985 ENSG00000257989 ENSG00000258010 ENSG00000258011 ENSG00000258012 ENSG00000258017 ENSG00000258018 ENSG00000258033 ENSG00000258036 ENSG00000258048 ENSG00000258051 ENSG00000258071 ENSG00000258072 ENSG00000258073 ENSG00000258077 ENSG00000258082 ENSG00000258086 ENSG00000258090
ENSG00000258091 ENSG00000258101 ENSG00000258107 ENSG00000258120 ENSG00000258125 ENSG00000258128 ENSG00000258130 ENSG00000258148 ENSG00000258159 ENSG00000258168 ENSG00000258179 ENSG00000258184 ENSG00000258186 ENSG00000258197 ENSG00000258202 ENSG00000258212 ENSG00000258224 ENSG00000258230 ENSG00000258251 ENSG00000258253 ENSG00000258256 ENSG00000258278 ENSG00000258282 ENSG00000258284 ENSG00000258285
ENSG00000258288 ENSG00000258290 ENSG00000258300 ENSG00000258301 ENSG00000258304 ENSG00000258311 ENSG00000258325 ENSG00000258373 ENSG00000258376 ENSG00000258380 ENSG00000258384 ENSG00000258387 ENSG00000258399 ENSG00000258404 ENSG00000258440 ENSG00000258446 ENSG00000258457 ENSG00000258463 ENSG00000258465 ENSG00000258466 ENSG00000258469 ENSG00000258474 ENSG00000258485 ENSG00000258503 ENSG00000258504
ENSG00000258506 ENSG00000258507 ENSG00000258519 ENSG00000258529 ENSG00000258531 ENSG00000258538 ENSG00000258539 ENSG00000258542 ENSG00000258549 ENSG00000258560 ENSG00000258565 ENSG00000258566 ENSG00000258568 ENSG00000258569 ENSG00000258570 ENSG00000258581 ENSG00000258582 ENSG00000258592 ENSG00000258595 ENSG00000258599 ENSG00000258608 ENSG00000258615 ENSG00000258620 ENSG00000258623 ENSG00000258624
ENSG00000258628 ENSG00000258633 ENSG00000258636 ENSG00000258647 ENSG00000258648 ENSG00000258650 ENSG00000258653 ENSG00000258655 ENSG00000258656 ENSG00000258657 ENSG00000258658 ENSG00000258665 ENSG00000258666 ENSG00000258668 ENSG00000258674 ENSG00000258675 ENSG00000258677 ENSG00000258679 ENSG00000258685 ENSG00000258689 ENSG00000258690 ENSG00000258691 ENSG00000258692 ENSG00000258704 ENSG00000258711
ENSG00000258718 ENSG00000258726 ENSG00000258728 ENSG00000258734 ENSG00000258737 ENSG00000258739 ENSG00000258740 ENSG00000258741 ENSG00000258743 ENSG00000258744 ENSG00000258748 ENSG00000258752 ENSG00000258754 ENSG00000258759 ENSG00000258773 ENSG00000258774 ENSG00000258776 ENSG00000258777 ENSG00000258785 ENSG00000258790 ENSG00000258793 ENSG00000258805 ENSG00000258815 ENSG00000258826 ENSG00000258829
ENSG00000258876 ENSG00000258881 ENSG00000258887 ENSG00000258900 ENSG00000258917 ENSG00000258924 ENSG00000258930 ENSG00000258934 ENSG00000258941 ENSG00000258948 ENSG00000258955 ENSG00000258957 ENSG00000258959 ENSG00000258960 ENSG00000258963 ENSG00000258967 ENSG00000258968 ENSG00000258973 ENSG00000258982 ENSG00000258989 ENSG00000258999 ENSG00000259003 ENSG00000259010 ENSG00000259013 ENSG00000259020
ENSG00000259023 ENSG00000259031 ENSG00000259033 ENSG00000259039 ENSG00000259053 ENSG00000259054 ENSG00000259059 ENSG00000259060 ENSG00000259066 ENSG00000259079 ENSG00000259080 ENSG00000259084 ENSG00000259086 ENSG00000259088 ENSG00000259093 ENSG00000259094 ENSG00000259098 ENSG00000259099 ENSG00000259109 ENSG00000259115 ENSG00000259117 ENSG00000259121 ENSG00000259130 ENSG00000259132 ENSG00000259137
ENSG00000259144 ENSG00000259155 ENSG00000259160 ENSG00000259161 ENSG00000259162 ENSG00000259164 ENSG00000259167 ENSG00000259171 ENSG00000259201 ENSG00000259205 ENSG00000259215 ENSG00000259217 ENSG00000259227 ENSG00000259228 ENSG00000259235 ENSG00000259238 ENSG00000259239 ENSG00000259241 ENSG00000259242 ENSG00000259246 ENSG00000259251 ENSG00000259257 ENSG00000259259 ENSG00000259265 ENSG00000259269
ENSG00000259273 ENSG00000259275 ENSG00000259279 ENSG00000259280 ENSG00000259285 ENSG00000259286 ENSG00000259288 ENSG00000259301 ENSG00000259308 ENSG00000259315 ENSG00000259316 ENSG00000259318 ENSG00000259319 ENSG00000259334 ENSG00000259339 ENSG00000259340 ENSG00000259341 ENSG00000259346 ENSG00000259347 ENSG00000259348 ENSG00000259349 ENSG00000259353 ENSG00000259354 ENSG00000259358 ENSG00000259363
ENSG00000259367 ENSG00000259370 ENSG00000259371 ENSG00000259372 ENSG00000259374 ENSG00000259380 ENSG00000259389 ENSG00000259404 ENSG00000259405 ENSG00000259413 ENSG00000259416 ENSG00000259418 ENSG00000259421 ENSG00000259424 ENSG00000259425 ENSG00000259433 ENSG00000259441 ENSG00000259457 ENSG00000259459 ENSG00000259461 ENSG00000259464 ENSG00000259467 ENSG00000259474 ENSG00000259475 ENSG00000259493
ENSG00000259498 ENSG00000259505 ENSG00000259513 ENSG00000259515 ENSG00000259521 ENSG00000259522 ENSG00000259529 ENSG00000259531 ENSG00000259532 ENSG00000259555 ENSG00000259557 ENSG00000259558 ENSG00000259560 ENSG00000259562 ENSG00000259564 ENSG00000259569 ENSG00000259570 ENSG00000259577 ENSG00000259580 ENSG00000259581 ENSG00000259586 ENSG00000259589 ENSG00000259592 ENSG00000259595 ENSG00000259603
ENSG00000259609 ENSG00000259621 ENSG00000259630 ENSG00000259637 ENSG00000259641 ENSG00000259642 ENSG00000259661 ENSG00000259669 ENSG00000259675 ENSG00000259677 ENSG00000259678 ENSG00000259685 ENSG00000259686 ENSG00000259687 ENSG00000259691 ENSG00000259699 ENSG00000259700 ENSG00000259702 ENSG00000259707 ENSG00000259709 ENSG00000259712 ENSG00000259717 ENSG00000259720 ENSG00000259723 ENSG00000259725
ENSG00000259738 ENSG00000259746 ENSG00000259747 ENSG00000259750 ENSG00000259753 ENSG00000259755 ENSG00000259774 ENSG00000259775 ENSG00000259781 ENSG00000259784 ENSG00000259786 ENSG00000259788 ENSG00000259799 ENSG00000259821 ENSG00000259826 ENSG00000259827 ENSG00000259832 ENSG00000259843 ENSG00000259848 ENSG00000259854 ENSG00000259863 ENSG00000259864 ENSG00000259867 ENSG00000259897 ENSG00000259899
ENSG00000259910 ENSG00000259924 ENSG00000259925 ENSG00000259929 ENSG00000259943 ENSG00000259950 ENSG00000259953 ENSG00000259957 ENSG00000259970 ENSG00000259983 ENSG00000259984 ENSG00000260000 ENSG00000260005 ENSG00000260007 ENSG00000260018 ENSG00000260031 ENSG00000260036 ENSG00000260037 ENSG00000260051 ENSG00000260057 ENSG00000260068 ENSG00000260081 ENSG00000260082 ENSG00000260093 ENSG00000260101
ENSG00000260103 ENSG00000260112 ENSG00000260123 ENSG00000260148 ENSG00000260156 ENSG00000260159 ENSG00000260165 ENSG00000260170 ENSG00000260173 ENSG00000260186 ENSG00000260209 ENSG00000260213 ENSG00000260219 ENSG00000260233 ENSG00000260235 ENSG00000260249 ENSG00000260272 ENSG00000260274 ENSG00000260281 ENSG00000260282 ENSG00000260285 ENSG00000260302 ENSG00000260317 ENSG00000260328 ENSG00000260338
ENSG00000260340 ENSG00000260341 ENSG00000260342 ENSG00000260345 ENSG00000260347 ENSG00000260350 ENSG00000260352 ENSG00000260357 ENSG00000260371 ENSG00000260403 ENSG00000260404 ENSG00000260405 ENSG00000260411 ENSG00000260420 ENSG00000260430 ENSG00000260441 ENSG00000260443 ENSG00000260451 ENSG00000260455 ENSG00000260469 ENSG00000260475 ENSG00000260479 ENSG00000260488 ENSG00000260493 ENSG00000260498
ENSG00000260519 ENSG00000260526 ENSG00000260537 ENSG00000260549 ENSG00000260565 ENSG00000260571 ENSG00000260572 ENSG00000260584 ENSG00000260602 ENSG00000260608 ENSG00000260622 ENSG00000260624 ENSG00000260641 ENSG00000260649 ENSG00000260650 ENSG00000260657 ENSG00000260658 ENSG00000260664 ENSG00000260668 ENSG00000260669 ENSG00000260674 ENSG00000260682 ENSG00000260687 ENSG00000260702 ENSG00000260714
ENSG00000260724 ENSG00000260729 ENSG00000260735 ENSG00000260742 ENSG00000260762 ENSG00000260774 ENSG00000260776 ENSG00000260778 ENSG00000260797 ENSG00000260803 ENSG00000260806 ENSG00000260815 ENSG00000260828 ENSG00000260848 ENSG00000260851 ENSG00000260861 ENSG00000260865 ENSG00000260870 ENSG00000260874 ENSG00000260882 ENSG00000260899 ENSG00000260900 ENSG00000260908 ENSG00000260909 ENSG00000260910
ENSG00000260924 ENSG00000260927 ENSG00000260944 ENSG00000260971 ENSG00000260976 ENSG00000260990 ENSG00000260991 ENSG00000260992 ENSG00000261002 ENSG00000261029 ENSG00000261045 ENSG00000261054 ENSG00000261067 ENSG00000261071 ENSG00000261072 ENSG00000261084 ENSG00000261092 ENSG00000261094 ENSG00000261130 ENSG00000261147 ENSG00000261178 ENSG00000261202 ENSG00000261215 ENSG00000261220 ENSG00000261226
ENSG00000261227 ENSG00000261232 ENSG00000261235 ENSG00000261239 ENSG00000261242 ENSG00000261245 ENSG00000261259 ENSG00000261299 ENSG00000261303 ENSG00000261304 ENSG00000261313 ENSG00000261326 ENSG00000261332 ENSG00000261348 ENSG00000261349 ENSG00000261395 ENSG00000261416 ENSG00000261420 ENSG00000261423 ENSG00000261427 ENSG00000261429 ENSG00000261431 ENSG00000261437 ENSG00000261439 ENSG00000261442
ENSG00000261448 ENSG00000261453 ENSG00000261457 ENSG00000261458 ENSG00000261459 ENSG00000261471 ENSG00000261485 ENSG00000261487 ENSG00000261496 ENSG00000261514 ENSG00000261548 ENSG00000261549 ENSG00000261553 ENSG00000261559 ENSG00000261574 ENSG00000261575 ENSG00000261582 ENSG00000261595 ENSG00000261604 ENSG00000261606 ENSG00000261612 ENSG00000261614 ENSG00000261635 ENSG00000261645 ENSG00000261647
ENSG00000261680 ENSG00000261691 ENSG00000261711 ENSG00000261717 ENSG00000261725 ENSG00000261730 ENSG00000261759 ENSG00000261761 ENSG00000261779 ENSG00000261793 ENSG00000261800 ENSG00000261804 ENSG00000261811 ENSG00000261832 ENSG00000261863 ENSG00000261868 ENSG00000261882 ENSG00000261884 ENSG00000261886 ENSG00000261965 ENSG00000262001 ENSG00000262008 ENSG00000262067 ENSG00000262097 ENSG00000262099
ENSG00000262140 ENSG00000262222 ENSG00000262235 ENSG00000262294 ENSG00000262302 ENSG00000262304 ENSG00000262316 ENSG00000262352 ENSG00000262400 ENSG00000262408 ENSG00000262420 ENSG00000262445 ENSG00000262481 ENSG00000262495 ENSG00000262519 ENSG00000262539 ENSG00000262560 ENSG00000262561 ENSG00000262583 ENSG00000262587 ENSG00000262619 ENSG00000262633 ENSG00000262636 ENSG00000262651 ENSG00000262660
ENSG00000262670 ENSG00000262678 ENSG00000262681 ENSG00000262691 ENSG00000262703 ENSG00000262728 ENSG00000262730 ENSG00000262777 ENSG00000262803 ENSG00000262810 ENSG00000262818 ENSG00000262831 ENSG00000262879 ENSG00000262880 ENSG00000262898 ENSG00000262903 ENSG00000262920 ENSG00000262950 ENSG00000262953 ENSG00000262961 ENSG00000262962 ENSG00000263013 ENSG00000263017 ENSG00000263020 ENSG00000263045
ENSG00000263050 ENSG00000263063 ENSG00000263082 ENSG00000263096 ENSG00000263107 ENSG00000263125 ENSG00000263126 ENSG00000263146 ENSG00000263154 ENSG00000263212 ENSG00000263219 ENSG00000263237 ENSG00000263252 ENSG00000263293 ENSG00000263300 ENSG00000263307 ENSG00000263311 ENSG00000263312 ENSG00000263345 ENSG00000263369 ENSG00000263370 ENSG00000263453 ENSG00000263460 ENSG00000263551 ENSG00000263585
ENSG00000263606 ENSG00000263620 ENSG00000263627 ENSG00000263682 ENSG00000263709 ENSG00000263729 ENSG00000263748 ENSG00000263781 ENSG00000263798 ENSG00000263809 ENSG00000263829 ENSG00000263862 ENSG00000263873 ENSG00000263884 ENSG00000263917 ENSG00000263934 ENSG00000263958 ENSG00000263963 ENSG00000264031 ENSG00000264057 ENSG00000264066 ENSG00000264070 ENSG00000264093 ENSG00000264116 ENSG00000264148
ENSG00000264174 ENSG00000264187 ENSG00000264189 ENSG00000264193 ENSG00000264245 ENSG00000264289 ENSG00000264300 ENSG00000264315 ENSG00000264324 ENSG00000264345 ENSG00000264373 ENSG00000264404 ENSG00000264431 ENSG00000264443 ENSG00000264444 ENSG00000264458 ENSG00000264488 ENSG00000264527 ENSG00000264538 ENSG00000264545 ENSG00000264574 ENSG00000264575 ENSG00000264589 ENSG00000264630 ENSG00000264644
ENSG00000264659 ENSG00000264663 ENSG00000264668 ENSG00000264689 ENSG00000264697 ENSG00000264699 ENSG00000264714 ENSG00000264772 ENSG00000264813 ENSG00000264834 ENSG00000264845 ENSG00000264860 ENSG00000264876 ENSG00000264907 ENSG00000264914 ENSG00000264920 ENSG00000264970 ENSG00000264971 ENSG00000265008 ENSG00000265015 ENSG00000265028 ENSG00000265031 ENSG00000265041 ENSG00000265099 ENSG00000265118
ENSG00000265136 ENSG00000265170 ENSG00000265179 ENSG00000265257 ENSG00000265293 ENSG00000265313 ENSG00000265342 ENSG00000265352 ENSG00000265401 ENSG00000265415 ENSG00000265451 ENSG00000265453 ENSG00000265460 ENSG00000265469 ENSG00000265472 ENSG00000265574 ENSG00000265690 ENSG00000265735 ENSG00000265743 ENSG00000265758 ENSG00000265798 ENSG00000265799 ENSG00000265818 ENSG00000265863 ENSG00000265883
ENSG00000265888 ENSG00000265907 ENSG00000265916 ENSG00000265946 ENSG00000265982 ENSG00000266009 ENSG00000266013 ENSG00000266036 ENSG00000266050 ENSG00000266086 ENSG00000266101 ENSG00000266117 ENSG00000266120 ENSG00000266149 ENSG00000266153 ENSG00000266155 ENSG00000266190 ENSG00000266202 ENSG00000266208 ENSG00000266227 ENSG00000266236 ENSG00000266256 ENSG00000266282 ENSG00000266296 ENSG00000266304
ENSG00000266364 ENSG00000266397 ENSG00000266441 ENSG00000266448 ENSG00000266473 ENSG00000266501 ENSG00000266520 ENSG00000266527 ENSG00000266535 ENSG00000266561 ENSG00000266575 ENSG00000266604 ENSG00000266648 ENSG00000266673 ENSG00000266707 ENSG00000266718 ENSG00000266771 ENSG00000266802 ENSG00000266824 ENSG00000266844 ENSG00000266865 ENSG00000266885 ENSG00000266891 ENSG00000266904 ENSG00000266907
ENSG00000266913 ENSG00000266920 ENSG00000266923 ENSG00000266929 ENSG00000266933 ENSG00000266943 ENSG00000266950 ENSG00000266953 ENSG00000266955 ENSG00000266959 ENSG00000266960 ENSG00000266969 ENSG00000266978 ENSG00000266988 ENSG00000266989 ENSG00000266994 ENSG00000266995 ENSG00000266997 ENSG00000267001 ENSG00000267002 ENSG00000267005 ENSG00000267022 ENSG00000267036 ENSG00000267046 ENSG00000267047
ENSG00000267048 ENSG00000267059 ENSG00000267082 ENSG00000267084 ENSG00000267088 ENSG00000267101 ENSG00000267102 ENSG00000267110 ENSG00000267120 ENSG00000267121 ENSG00000267125 ENSG00000267129 ENSG00000267135 ENSG00000267140 ENSG00000267142 ENSG00000267144 ENSG00000267145 ENSG00000267146 ENSG00000267147 ENSG00000267148 ENSG00000267150 ENSG00000267153 ENSG00000267157 ENSG00000267165 ENSG00000267166
ENSG00000267168 ENSG00000267173 ENSG00000267174 ENSG00000267178 ENSG00000267179 ENSG00000267182 ENSG00000267184 ENSG00000267188 ENSG00000267191 ENSG00000267194 ENSG00000267199 ENSG00000267209 ENSG00000267220 ENSG00000267228 ENSG00000267239 ENSG00000267245 ENSG00000267261 ENSG00000267265 ENSG00000267268 ENSG00000267269 ENSG00000267278 ENSG00000267280 ENSG00000267282 ENSG00000267287 ENSG00000267292
ENSG00000267299 ENSG00000267312 ENSG00000267314 ENSG00000267318 ENSG00000267321 ENSG00000267322 ENSG00000267325 ENSG00000267332 ENSG00000267334 ENSG00000267335 ENSG00000267337 ENSG00000267340 ENSG00000267346 ENSG00000267348 ENSG00000267352 ENSG00000267360 ENSG00000267375 ENSG00000267383 ENSG00000267384 ENSG00000267385 ENSG00000267395 ENSG00000267396 ENSG00000267400 ENSG00000267402 ENSG00000267408
ENSG00000267409 ENSG00000267416 ENSG00000267417 ENSG00000267422 ENSG00000267426 ENSG00000267432 ENSG00000267433 ENSG00000267436 ENSG00000267446 ENSG00000267452 ENSG00000267456 ENSG00000267471 ENSG00000267472 ENSG00000267475 ENSG00000267477 ENSG00000267484 ENSG00000267490 ENSG00000267497 ENSG00000267500 ENSG00000267506 ENSG00000267512 ENSG00000267519 ENSG00000267526 ENSG00000267530 ENSG00000267532

Factor: MYC (MYC proto-oncogene, bHLH transcription factor)
